Organism: Caenorhabditis elegans
Source: WormEnrichr library GO Biological Process AutoRIF Predicted zscore
Set type: genes predicted for the term from their co-expression with genes already linked to it

Genes (200):
abts-3, acy-1, acy-2, aex-3, amt-3, arcp-1, arrd-6, B0198.3, bam-2, bug-1, C02B10.3, C03H5.6, C29H12.6, C35E7.4, cab-1, cah-2, cah-6, cal-4, ccb-1, cdka-1, cest-19, cfi-1, che-12, che-3, ckk-1,
ckr-2, cla-1, clh-2, clip-1, cls-3, cmk-1, cpna-5, ctbp-1, daf-19, daf-3, daf-5, ddr-2, dep-1, dgk-1, dgk-3, dgk-5, DH11.5, dip-2, dmsr-8, dop-5, dpy-21, dsh-1, dyn-1, egl-19, egl-2,
egl-30, F10E7.9, F26F12.3, F28E10.1, F32B5.7, F33G12.6, F54E4.3, F54G2.1, F57A8.1, fmil-1, frm-3, frm-8, gar-2, gbb-1, glb-25, glc-3, gogo-1, gpa-7, gpb-1, gpcp-1, grk-1, H01G02.3, H10E21.5, hif-1, hlh-30,
ida-1, ilcr-1, inx-1, jac-1, jip-1, jnk-1, jph-1, K05F1.6, K09F5.6, kcnl-1, lad-2, ldb-1, let-526, lgc-39, lin-14, lin-59, M02E1.1, M03C11.1, madd-2, madd-4, magi-1, mapk-15, marc-5, max-1, mfsd-6,
mgl-3, mig-39, miz-1, mpz-1, nca-2, ncx-4, nep-21, nep-26, nhl-3, nhr-1, nhr-40, nlr-1, nrsn-1, nrx-1, nssp-70, olrn-1, pac-1, pag-3, pde-1, pde-3, pitp-1, plc-1, pll-1, plx-2, prhg-1,
ptl-1, ptp-1, ptp-3, ptr-5, qui-1, R04E5.8, rbf-1, rga-6, rgs-1, rgs-6, rig-1, rimb-1, rpm-1, sad-1, seb-3, sipa-1, slo-1, sma-9, snt-3, sol-1, spc-1, sul-2, sup-37, syd-1, syg-1,
T12A7.2, T13H5.1, T28D6.4, tag-180, tbc-16, tbc-8, tpa-1, trk-1, trp-2, twk-2, tyra-3, ubc-17, unc-1, unc-10, unc-103, unc-104, unc-13, unc-14, unc-16, unc-18, unc-2, unc-36, unc-41, unc-43, unc-44,
unc-53, unc-7, unc-70, unc-73, unc-77, unc-79, unc-80, unc-9, vab-3, VM106R.1, W03G11.4, W05H12.1, W06H8.6, wdfy-3, Y43F8C.3, Y47A7.2, Y54G2A.26, Y64G10A.7, Y67D8C.9, Y73F8A.5, zag-1, zfh-2, zfp-1, ZK265.7, ZK287.1

Gene set: activation of GTPase activity (GO:0090630)
